Set: adenoma; colorectal neoplasms
Species: Homo sapiens
Database: Harmonizome dataset GAD Gene-Disease Associations
Description: disease cluster belonging to disease group cancer (Genetic Association Database)
Set type: disease
Association: gene-disease associations curated from genetic association studies
Measurement: genetic association by data aggregation from genome-wide association and other genetic association studies

Genes (48):
ALDH2, APC, APOE, BRAF, CRP, CYP1A1, CYP1A2, CYP1B1, CYP2C8, CYP2C9, CYP2D6, EPHX1, ERCC2, FRZB, GPX1, GPX2, GPX3, GPX4, GSTM1, GSTP1, GSTT1, HPGD, IL6, KRAS, MTHFR,
MTR, MUTYH, NAT2, NFE2L2, NQO1, ODC1, PPARG, PTGER2, PTGER4, PTGES, PTGS2, SELENOP, SLC23A1, SLC23A2, TGFB1, TGFBR1, TGFBR2, TP53, TXNRD1, TYMS, VDR, XRCC1, XRCC3
